GOBP_CANNABINOID_SIGNALING_PATHWAY
Homo sapiens, MSigDB 2026.2.Hs, GO biological process

cannabinoid signaling pathway

Exact source: GO:0038171

Members (6):
- ALOX15B (arachidonate 15-lipoxygenase type B)
- CAMK2A (calcium/calmodulin dependent protein kinase II alpha)
- CNR1 (cannabinoid receptor 1)
- CNR2 (cannabinoid receptor 2)
- GPR55 (G protein-coupled receptor 55)
- MGLL (monoglyceride lipase)
